Gene list: 'de novo' posttranslational protein folding (GO:0051084)
Species: Caenorhabditis elegans
Database: WormEnrichr library Coexpression Predicted GO Biological Process 2018
Set type: genes predicted for the term from their co-expression with genes already linked to it

Genes (189):
abce-1 abcf-3 abhd-3.2 AC3.5 acl-8 acly-1 acs-1 agef-1 ahcy-1 alkb-8 apy-1 asp-2 atad-3 atp-2 atx-2 B0303.11 bckd-1B C01B10.3 cand-1 cars-1 ccct-1 cct-4 cdc-48.2 cept-1 cept-2
chc-1 cls-2 cnt-1 cogc-1 cogc-4 copa-1 copb-1 copb-2 copd-1 copg-1 coq-8 cox-15 cpl-1 cpr-5 cra-1 csq-1 csr-1 ctsa-1.1 ctsa-2 cul-3 ddl-3 dhcr-24 dnj-13 dyci-1 ears-1
eat-17 eat-6 ech-5 eef-2 eelo-2 egl-45 ego-2 eif-3.B elo-3 elo-7 emb-8 epg-3 erfa-1 erfa-3 erm-1 F44E7.4 F46B6.6 farl-11 fars-1 fat-6 fce-1 fkb-6 fln-1 gck-3 gcn-1
glna-1 gly-3 gly-5 gmps-1 gon-2 gsy-1 haao-1 haf-6 hecd-1 hip-1 hmt-1 hpo-29 hsp-1 hsp-4 hsp-6 hsp-60 hsp-90 hxk-2 iars-2 ipla-1 K02F3.2 kars-1 kat-1 kcc-1 klf-1
laf-1 ldp-1 let-754 letm-1 lev-11 map-2 marc-6 mars-1 mca-3 mdh-1 men-1 mppa-1 mrps-15 nars-1 nhx-8 nsun-2 ntl-3 nuo-5 nxf-1 oatr-1 pad-1 par-1 pars-1 pas-7 pgm-1
pgp-3 phb-1 pifk-1A pigk-1 pitr-1 pmt-2 pod-2 pph-5 prmt-5 qns-1 R06F6.8 rabx-5 rack-1 rde-12 rfgp-2 rle-1 rme-1 rme-8 rpl-6 rpl-7 rpl-8 rpn-1 rps-3 rps-4 rpsa-1
sec-16A.1 sec-23 sec-31 skih-2 skn-1 slc-17.5 smp-2 spg-7 spl-1 sptl-1 sqd-1 sqv-4 srdh-1 srpa-72 sti-1 T04A8.7 T16G12.1 tars-1 tat-3 tat-5 tbc-14 tnt-2 tpi-1 tsg-101 tsn-1
tufm-1 tufm-2 uba-5 unc-116 uso-1 vbh-1 vha-6 vps-54 wars-1 xpd-1 Y41D4A.4 Y54E2A.4 Y59C2A.2 zyg-8
